Compound: METITEPINE
Species: Homo sapiens
Database: DGIdb

Targets (21):
- HTR1E (5-hydroxytryptamine receptor 1E): inhibitor; GuideToPharmacology
- HTR2B (5-hydroxytryptamine receptor 2B): inhibitor; GuideToPharmacology
- HTR1D (5-hydroxytryptamine receptor 1D): inhibitor; GuideToPharmacology
- GMNN (geminin DNA replication inhibitor): DTC
- VDR (vitamin D receptor): DTC
- HTR6 (5-hydroxytryptamine receptor 6): inhibitor; GuideToPharmacology
- HTR1F (5-hydroxytryptamine receptor 1F): inhibitor; GuideToPharmacology
- HTR4 (5-hydroxytryptamine receptor 4): DTC
- HTR2A (5-hydroxytryptamine receptor 2A): inhibitor; GuideToPharmacology
- ATXN2 (ataxin 2): DTC
- HTR1A (5-hydroxytryptamine receptor 1A): inhibitor; GuideToPharmacology
- CBX1 (chromobox 1): DTC
- HTR7 (5-hydroxytryptamine receptor 7): inhibitor; GuideToPharmacology
- HTR2C (5-hydroxytryptamine receptor 2C): inhibitor; GuideToPharmacology
- HTR1B (5-hydroxytryptamine receptor 1B): inhibitor; GuideToPharmacology
- HTR5A (5-hydroxytryptamine receptor 5A): inhibitor; GuideToPharmacology
- HTR3A (5-hydroxytryptamine receptor 3A): DTC
- GBA1 (glucosylceramidase beta 1): DTC
- AR (androgen receptor): DTC
- DRD1 (dopamine receptor D1): DTC
- EHMT2 (euchromatic histone lysine methyltransferase 2): DTC
